Organism: Homo sapiens
Source: Enrichr library BioPlex 2017
Set type: proteins that physically interact with the named protein or belong to its complex
Resource: http://bioplex.hms.harvard.edu/

Genes (14):
AKR1D1, COMTD1, CPNE5, DDX20, GAR1, GATD1, SNRNP70, SNRPA1, SNRPE, SNRPF, SNRPG, SNRPN, STRAP, ZNRD2

Gene set: GEMIN5
